Relations of Homo sapiens PDZD9 in curated interaction databases, through Pathway Commons

PDZD9 interacts with APP (BioGRID) [PMID 21832049]; CAPRIN1 (BioGRID) [PMID 24981860]; ECT2 (BioGRID) [PMID 31586073]; G3BP1 (IntAct/BioGRID) [PMID 24981860]; NUP88 (BioGRID) [PMID 24981860]; PTEN (BioGRID) [PMID 30631154]; USP10 (BioGRID) [PMID 24981860].